GO0008092 cytoskeletal protein binding
Rattus norvegicus, miEAA, miRWalk GO mature

microRNAs (6):
- rno-miR-1-3p
- rno-miR-122-5p
- rno-miR-21-5p
- rno-miR-293-5p
- rno-miR-29c-3p
- rno-miR-338-3p
